Disease: Median cleft lip and palate
Species: Homo sapiens
Database: DisGeNET, all sources
UMLS: C2750604
Class: Congenital Abnormality

Score 0.1 to 0.3 (15):
- DVL1 (dishevelled segment polarity protein 1)
- DVL3 (dishevelled segment polarity protein 3)
- FZD2 (frizzled class receptor 2)
- GLI2 (GLI family zinc finger 2)
- OTX2 (orthodenticle homeobox 2)
- POU1F1 (POU class 1 homeobox 1)
- PROP1 (PROP paired-like homeobox 1)
- PTCH1 (patched 1)
- SIX3 (SIX homeobox 3)
- TGIF1 (TGFB induced factor homeobox 1)
- WNT5A (Wnt family member 5A)
- HESX1 (HESX homeobox 1)
- FAM20C (FAM20C golgi associated secretory pathway kinase)
- SLC2A10 (solute carrier family 2 member 10)
- LHX4 (LIM homeobox 4)
